Organism: Mus musculus
Source: Enrichr library JASPAR PWM Mouse 2025
Set type: genes with a predicted binding motif of a transcription factor near the promoter
Resource: https://jaspar.elixir.no/

Genes (873):
Ciao2a, Dnaaf19, Zfp207, Mat1a, Mreg, Cops3, Psma7, Hbs1l, Gstm1, Sprr4, Myrfl, Marf1, Ccdc125, Vit, Tars1, Rdh16, Bco2, Or8d1, Brs3, Frmpd4, Plpp7, SERPINA3, Or5m11, Arl13b, Serpina7,
Arrdc3, Fpr2, Lgals12, Sptbn5, Cox16, Bok, Rnf138, Ivd, Ifna7, Triobp, OR7G1, Nfu1, Plscr5, OR14C36, Soat1, Mpg, SLCO6A1, OR7A17, Surf6, Tshb, Ift57, Pcdhga10, Ccr5, Gpx6, Napsa,
FAM90A19, Or1b1, Bclaf3, 4833439L19Rik, H2bc4, Polr3f, Wdr19, Ms4a1, Ift38, Drd3, Prkab2, Agmo, Dpf3, Ccdc184, Aldh1a1, Ppa1, Hand2, Vsig10l2, Spmip6, Gtf3c6, Capn7, OR5W2, Prss2, Angptl7, Phospho2,
Sfrp1, Slc25a30, Dpep2, Kifc1, Ap4b1, Nfib, Atp6v1h, Bmp10, Pcdha5, Trmt13, Lyg1, Snrpd2, Slc30a8, Ccnb2, Ankrd22, Adam21, Atp6v0d2, TAAR8, Spats2l, Rfk, Or4b1, Smim17, Zfp329, Nr2c2ap, OR5T3,
Trappc3l, Rep15, Tmem126b, Cyb5r1, Washc3, Rnft2, Thoc2, Spink5, Pcdhb4, OR4C46, Myh13, Ect2l, Csta1, Tmem207, Ift81, Xrcc2, Arhgef12, Or9q1, Susd5, Eml6, Arl5a, Chd9, Gzmb, Or2f2, Phox2b,
Ptprr, Agap2, Slc13a2, Ndufb11, Rcbtb2, Washc4, Mefv, Havcr1, Cdc25a, Fer1l6, KRTAP4-3, Mrpl15, Mpz, Pxt1, Nedd9, Med30, Tmem62, Or4c11, Dusp6, Kcnh8, Kcnj1, Ifi211, Imp4, Kcnn3, Potefam1,
Lrriq1, LOC112694756, Trim5, DYNLT1, Or8i2, Yipf7, Hnrnpc, Colec12, Rbm4, Sgcg, Mesp2, ZNF780A, Hmx3, Ttf1, Pigv, Siglecl1, Sh3d19, PWWP4, Rinl, Tlr1, CLDN34, Mia3, Nox4, Lsm14a, Kif18b,
Clstn1, Cd83, Prl, Btla, Enam, Atraid, Ifrd1, Serping1, Ythdc2, Desi2, Klrc1, OR5J2, Nxt1, Eif1ax, Vwa5a, Lap3, Phf11, Gtf2e2, CES2, Gmppa, SCGB1C2, Pcgf1, Fam8a1, Or4f6, Myt1l,
OR9H1, Ppm1k, Spam1, Abcb1b, Mmp3, Tent5d, LILRB5, Naif1, Abcb5, Scel, Or8a1, CYP3A5, Stambpl1, Dcn, Ociad2, Dido1, Or4k15, Lrrc19, KRTAP13-3, Uty, Vsnl1, Fbxo25, Psmc3ip, OR10K1, Sco1,
Agpat5, Tnmd, Rnf11, Rnf6, Aoah, Atg4c, Nucks1, Myf5, Serpinb9, Cacng3, Il11ra1, Mtpap, Polk, OR14A2, Acot9, SPINK9, Or13g1, VN1R5, L3mbtl4, Zfp536, Spint4, OR8G5, Ndufs8, Vma22, OR8U1,
Clec2d, Cgrrf1, Spmip11, Stk11ip, Gxylt1, Dnah2, Septin11, OR2AJ1, Sult2a1, Gmpr2, Ces1g, Mtfr2, Zmpste24, Dennd6a, Or10v1, Hdgfl2, Grm3, Rergl, Atp5f1a, Idh1, Capns2, Sned1, Urod, Psmc1, Mrps31,
ISOC2, Slc5a10, Or8u3, Get1, Zcchc12, Spink1, Rnf4, Timm10, Mrpl24, Nedd8, Slc6a2, B3glct, Tigd2, Ttc34, Sft2d1, Grid2, Mab21l1, ZNF892, Zdbf2, Or52r1, Pcdhgb1, Cables1, Haus5, Ktn1, Zc3h12b,
Nup35, Prex2, Fhip2a, Serpina1f, Acadl, Dgkb, Cyld, Gramd1c, Lefty1, Or5v1, Commd3, Zbtb41, PRR23B, Gal3st3, Or4d10, Or52n2, Il18, Acod1, Nxph1, Vangl2, Gzf1, Prtg, TAS2R4, Lipm, Il21,
Tmtc3, Or6b3, Actbl2, Fbxo46, Rpl36al, VN1R4, Zc3h15, Nat8, Hc, Sall4, Or1s2, Fuca2, Sdr9c7, Clint1, ZNF233, Or10g6, Sycp3, Dcbld2, FAM9B, Marchf2, SERPINB3, SPIN2B, Zbed3, Cyp4f18, ZNF45,
SLC22A9, Aspm, Ibtk, Tubb4a, Mpp3, Pla2g5, FAM236B, Cwc22, Impg1, Cd300lf, Pum2, Snrpb2, Trip13, Or6c3, Lcor, Mbd1, Tmx3, DEFB132, Csrnp3, Tesk2, Rab27b, Klrk1, Or2w3, Asic1, Slc12a1,
MAGED4, Ptp4a1, Pcna, Rpl36, Megf10, OR5AC2, Mettl17, Tmem177, Nudt12, Il1rapl2, Selenot, TCL1B, Sat2, B3galt9, Slc2a1, Hook3, Or2y1, MS4A6A, Tatdn2, Gimap4, Or9a2, Gpr22, Snx1, Gen1, Ptprq,
Tasp1, Tes, Catsperb, Sycp2, Or52d1, TAS2R10, Cstf1, Prss48, Gpr85, Pcdha1, Ccdc150, Pmel, Birc6, Asb8, Eif3j1, CLEC4C, Phyhipl, Slc26a7, PRAMEF7, Glyat, Pik3cg, Ttc23, Acot1, Prr9, Klhl33,
TAS2R40, Scgb3a1, Spc24, OR5H15, Neurod1, Srp54a, Angptl3, OR2T7, Eftud2, Stip1, Apol7a, OR4A16, Tmem106c, Chrna6, Cldn10, Or5m9, Tyw2, Tent4b, Pcdhb12, Kcnmb3, OR4X2, Alg3, Rras, FTL, Add3,
Or5d14, Dusp19, Ptn, Smc6, Arid5a, Gnas, Sltm, Denr, Epgn, Bpifb6, Pdilt, Chchd2l2, Senp2, Pskh1, Or2ag2, Crebrf, Lipt2, Fam117a, Akr1b10, Tceal6, Ear3, Ccr1, Il18rap, Lgr4, Smim45,
Cerkl, Casp1, LY6S, Aadac, Magea10, Zfp346, Ccdc196, Ndufab1, Kif14, Dcakd, Tmem182, Ovgp1, Hexim2, Cd160, Pcdha4, OR5P3, Cep112, Msrb2, TCP10L, Rgs18, Tcp1, H1f6, P3r3urf, Alyref, Slc25a32,
ZNF34, Capza1, Or5d3, Ppp1r15b, Arhgap36, Mier1, Knstrn, Zfhx4, OR2T5, OR5K4, Or51q1, Apex2, Orc5, Fbxw20, Txk, Ccng1, OR8H3, Ubald2, Or10x1, Zc3hc1, Scn3a, Ddit4l, Adprm, Spop, Dpy30,
P4ha1, Dnajb11, OR7G2, Tbc1d1, Styx, Med27, OR4F29, OR2AK2, Dand5, Bphl, Nlrp4e, Dmtf1, Itm2c, Cdc34, Zfp212, Nde1, Or6c65, Or51s1, Vsig2, Eif3l, Enpp5, Cadm1, Or4d5, Il1rl2, Dcx,
Spcs2, Rad9b, OR4C45, Serpinb2, Hexa, E4f1, Lrtm3, Gpx1, FMC1-LUC7L2, Ccdc186, Cd200r1, SSX4B, Ccr3, Pcdhga5, Pbk, Or10g3, Kcnj13, Sdcbp, Bmp6, Rmdn2, Iqcj, Trpc5os, Tgm6, Dppa3, Col6a5,
C1s1, Sim1, Lbx1, Cpne2, C4a, Engase, Or4l1, Pop5, CCL21, Clpb, Or5i1, Fdft1, Krt35, Or8b3, Or14j1, Smu1, Src, Aplf, Dzank1, Slc39a12, Twist2, Or51b6, OR5K2, C4bp, Dclre1b,
Tmem230, Ccnt1, Prkab1, SPATA31F1, Rrp7a, Or5d18, Cryba2, Pdzk1, H2bc13, PPP1R2B, Or4c15, Grxcr2, Ldlr, Radx, Pmpcb, Cckar, Cylc1, Il17ra, Atad2b, Glyatl3, GNG5B, Krtap3-3, Csf3r, Tm4sf4, Mllt3,
Mef2c, Atoh7, Eef1akmt4, Aars1, Pth2r, Or5an1, CYP2A7, GTF2H2C, Slc17a2, Syf2, Csf2rb, Ddah1, Apobec2, C1ra, SLCO1A2, Slc38a1, Tgm3, Dctpp1, Or5k3, TAS2R13, Ifi44l, Zmat2, Fezf2, DEFB130B, Pstpip2,
Pum1, Uchl5, Rad51b, Tecta, Spata46, Lancl3, Sepsecs, Qng1, Klhl31, Mageb5, Or51f1, Suclg1, H2al3, Abca7, Srfbp1, Neurog2, Dsg1a, Tal2, Csf3, Mpo, Ccdc172, Defa6, Pcdhb5, Epc2, Saysd1,
Or11h6, Adh7, Mterf2, Rpl37, Mbnl1, Ska2, Dnaaf10, Or6c75, Muc15, KRTAP4-5, Hey1, Tmcc3, Clca1, Tamm41, Mipep, Katna1, Slc10a2, Parm1, Zfp281, Hes3, Crispld1, Slc24a4, Inhca, Hsd3b1, Fmr1nb,
Gm14569, Gpm6a, Lztfl1, Or1n1, Asb4, OR7D4, KRTAP10-11, Tmem209, Hif3a, Ccdc201, Adra1b, Ace2, Or2h1, Cks1b, Aasdh, Or8d2, SLC9C2, Nid2, Pikfyve, Cdkal1, Sf1, Asdurf, Ugt1a7c, Kat2b, Chrna5,
Cnga1, Hipk4, Tram1l1, Fmn2, Ccnb1, Spring1, Or8k3, Cfap210, Aadacl4, Or10a3, OR5P2, Lce1m, Thada, Or2d2, Ptges2, Col11a2, Ovch2, MBD3L5, Jchain, Nmt1, Odam, Tbccd1, Ddx42, Sirpb1a, Slc19a3,
Slc25a44, Cct7, Aspn, Haus2, Nadk2, ZNF25, Qtrt2, Or6f1, OR5T2, Epha3, Clasp1, Or10d3, Med18, Gnrhr, Lrif1, Rbmxl1, H4C15, Snrnp27, Or5al1, Crisp3, Slpi, Chia1, Agr2, Baz1a, Tex13d,
Sptbn2, Fcer1g, Hsd17b10, Rimkla, Ctla4, Fsbp, Hoxb4, OR4C16, Sqle, SERPINB1, Or2b11, Ckap2, Myh1, Ssmem1, Or9k2, Bri3bp, Trat1, Or5b3, Lrrc57, DNAH7, Dhrs7c, Pdha2, Or52a5, Cdc25b, KRTAP4-12,
Phactr1, Kifc3, Ndst4, Ccdc17, Kdm4c, Gpr171, Mrgprx1, Or4p4, DEFB105B, Olig2, RBMY1D, Mmp12, Lrpap1, Dnah17, Teddm1a, TAS2R7, St7l, St3gal5, Zranb1, S100a9, Pcdhb13, Pold4, Luzp2, Tmprss4, Krt33a,
Dph6, Ido2, Ackr4, Pzp2, Zfand6, Tmem33, Dnajb2, Cmc4, Foxc2, Rrp36, Tmt1a, Ttf2, OR2AP1, Plppr2, Mogat1, Lcn8, Dpy19l2, Mrpl35, Msantd5, Fasn, Il17f, Pgp, Itgbl1, Akr1b1, Rhog,
Pcdh9, Acsf3, Spink6, Lurap1l, Or4f15, Brd3, Vxn, Gramd2b, TAS2R14, Dspp, Grem2, Sh2d7, H1f3, Bcap29, OR13C8, Gtpbp1, Mapk1, Chga, Trim52, OR7E24, Tubgcp5, F8a, Or10a2

Gene list: LHX1
